# negative regulation of cell cycle G1/S phase transition

Organism: Homo sapiens
Source: Gene Ontology annotations
Aspect: biological process
Evidence codes: IDA direct assay; IEA electronic annotation; IMP mutant phenotype; ISS sequence or structural similarity

Any signaling pathway that decreases or inhibits the activity of a cell cycle cyclin-dependent protein kinase to modulate the switch from G1 phase to S phase of the cell cycle.

Genes annotated directly (13):
- APBB1 (amyloid beta precursor protein binding family B member 1): involved in, ISS
- APC (APC regulator of Wnt signaling pathway): involved in, IDA PMID:8521819
- CDKN2D (cyclin dependent kinase inhibitor 2D): involved in, IEA
- GPR15LG (G protein-coupled receptor 15 ligand): involved in, IDA PMID:25351403
- MIR10A (microRNA 10a): involved in, IMP (has input PCNA; occurs in cardiac muscle myoblast; has input CDK2; occurs in cardiac muscle myoblast; has input CDK4) PMID:25068583; IMP (has input E2F1; occurs in cardiac muscle myoblast; has input CCNB1; occurs in cardiac muscle myoblast; has input CCND1) PMID:25068583
- MIR26A1 (microRNA 26a-1): involved in, IDA PMID:18713946
- MIR29C (microRNA 29c): involved in, IDA (occurs in endothelial cell of umbilical vein) PMID:26045889
- MIR503 (microRNA 503): involved in, IDA (occurs in vein endothelial cell) PMID:21220732
- MIR873 (microRNA 873): involved in, IDA (occurs in cardiac muscle cell) PMID:28583401
- PTEN (phosphatase and tensin homolog): involved in, IDA PMID:10918569
- SOX2 (SRY-box transcription factor 2): involved in, IDA PMID:18268498
- SUSD2 (sushi domain containing 2): involved in, IDA PMID:25351403
- TMSB4X (thymosin beta 4 X-linked): involved in, ISS

Further genes annotated to more specific terms (62):
ACVR1, BRD7, CACNB4, CCL2, CCND1, CDC73, CDK2, CDK2AP2, CDKN1A, CDKN1B, CDKN1C, CDKN2B, CRLF3, DACT1, DCUN1D3, DGKZ, DLG1, E2F7, FAM107A, FBXO31, FHL1, GFI1B, GPNMB, INHBA, JADE1,
KANK2, KLF4, MIR133A1, MIR133B, MIR137, MIR15A, MIR15B, MIR16-1, MIR193A, MIR29A, MIR29B1, MIR30C2, MIR362, MIR451A, MIR638, MIR892B, MUC1, MYO16, PKD2, PLK3, PRKDC, PRMT2, RB1, RBL1, RBL2,
RFWD3, RPA2, RPS27L, SDE2, SLFN11, TFDP3, TP53, TRIAP1, WAC, WEE1, ZC3H12D, ZNF655

Identifier: GO:1902807
Synonyms: down regulation of cell cycle G1/S phase transition; down-regulation of cell cycle G1/S phase transition; downregulation of cell cycle G1/S phase transition
Parent terms: is a negative regulation of cell cycle phase transition; is a regulation of cell cycle G1/S phase transition
Regulates: negatively regulates cell cycle G1/S phase transition
Child terms with annotated genes: negative regulation of G1/S transition of mitotic cell cycle (67)
